# WAY-341494

Organism: Homo sapiens
Source: Probes & Drugs

Targets (10):
- ALDH1A1 (aldehyde dehydrogenase 1 family member A1): biochemical pActivity 5.45
- APOBEC3G (apolipoprotein B mRNA editing enzyme catalytic subunit 3G): biochemical pActivity 4.53
- FFP: biochemical pActivity 5.05
- FTL (ferritin light chain): biochemical pActivity 4.6
- HPGD (15-hydroxyprostaglandin dehydrogenase): biochemical pActivity 5.45
- KMT2A (lysine methyltransferase 2A): biochemical pActivity 4.55
- LMNA (lamin A/C): biochemical pActivity 4.9
- MAPT (microtubule associated protein tau): biochemical pActivity 4.5
- MEN1 (menin 1): biochemical pActivity 4.55
- RORC (RAR related orphan receptor C): biochemical pActivity 4.82
